Organism: Homo sapiens
Source: Enrichr library Rummagene signatures
Set type: gene sets mined from supplementary tables of open-access papers
Resource: https://rummagene.com/

Labelled down (202):
ABR, ACAT1, ACTB, AFAP1, AFAP1L1, AFDN, AHNAK2, AK4, AK4P3, AKAP12, ANK2, ANKH, ANXA4, ARHGEF1, ARHGEF3, ATP9A, B3GNT5, BCAP29, BNIP3, BTBD1, BUD13, C2CD2, CA12, CABLES2, CARMIL1,
CAST, CCN1, CCND1, CD2AP, CD55, CDC27, CDH4, CEMIP, CHST15, CIZ1, CKAP4, CLIP1, CLMP, CMTM3, CORO1C, CSK, CTIF, DDAH1, DDHD2, DGKD, DGKZ, DLG5, DOCK1, DOCK5, DPYSL2,
DSP, EEIG1, EFCAB14, EFHD2, EFNB2, EGFR, ENDOD1, ESYT2, FAM53B, FARP1, FBN1, FBXL17, FLRT2, FNBP1, FOXK2, FRMD5, FUT8, FZD6, GALNT12, GLUD1, GLUD2, GNAI2, GNAO1, GNB1, GNB4,
GOLGA4, GRIK4, H2BC13, HDAC9, HDGFL3, HIC1, HIF1A, IDS, IGF2BP2, IGFBP3, ILDR2, INSR, JADE2, JAG1, KAZN, KCMF1, KCNQ5, KCTD12, KDELR1, KIAA0930, KIF5B, KLF13, KLF6, L1CAM, LMNA,
LRRFIP1, LSM5, MACF1, MAFG, MARVELD1, MBP, MFSD6, MICALL1, MKNK2, MMS19, MRGBP, MTHFD1L, MYADM, NCS1, NFATC2, NFIC, NFIX, NGFR, NHSL3, NIBAN1, NOTCH1, NOTCH2, NSMAF, NXN, OSTM1,
P4HA2, PABPC4, PANX2, PCBP4, PCGF5, PDE4A, PGAP6, PIK3CA, PITPNM3, PKP4, PLXNA2, PMP22, PNMA1, PPARG, PPL, PPP6R1, PRKAG2, PRKAR2A, PRMT6, PTBP3, PTPN9, PTPRF, PXDN, RAB2A, RAPGEF1,
RASA3, RDX, RETREG2, RHOD, RIN3, RND3, RRP1B, RTN2, RYBP, SCD, SDC1, SDC4, SFPQ, SHLD2, SLC35F3, SLC37A2, SLC39A6, SLC41A2, SLCO3A1, SLIT2, SOCS1, SORCS2, SRSF10, SSU72, STAG1,
SUDS3, SVIL, SYNJ2, TAOK3, TBC1D1, TBC1D5, TBC1D9, TBC1D9B, TET3, TGFA, THAP12, THBS1, THRA, TMEM158, TMEM250, TNS3, TP53BP2, TUBB6, TXNRD1, UAP1L1, UBASH3B, VEGFA, VGLL4, VSTM2L, WIPF1,
WNT9A, ZNF703

Gene set: PMC10319845-mmc5.xlsx-231 EZH2 Pos siRA siRB-EZH2 siRelB Down
Study: PMC10319845
